Organism: Mus musculus
Source: miEAA, miRTarBase mature

microRNAs (3):
- mmu-miR-223-3p
- mmu-miR-451a
- mmu-miR-9-5p

microRNA set: Lonrf2
